# negative regulation of TORC2 signaling

Organism: Candida dubliniensis CD36
Source: Gene Ontology annotations
Aspect: biological process
Evidence codes: IEA electronic annotation

Any process that stops, prevents or reduces the frequency, rate or extent of TORC2 signaling.

Genes annotated directly (1):
- CD36_08050 (serine/threonine protein kinase): acts upstream of or within, IEA

Identifier: GO:1903940
Synonyms: down regulation of TORC2 signal transduction; down regulation of TORC2 signaling; down-regulation of TORC2 signal transduction; down-regulation of TORC2 signaling; downregulation of TORC2 signal transduction; downregulation of TORC2 signaling
Parent terms: is a negative regulation of TOR signaling; is a regulation of TORC2 signaling
Regulates: negatively regulates TORC2 signaling
